Organism: Homo sapiens
Source: Harmonizome dataset Pathway Commons Protein-Protein Interactions
Set type: interacting protein
Association: protein-protein associations from low-throughput or high-throughput protein-protein interaction data
Measurement: association by data aggregation

Genes (654):
ACVR2B, RPS13, LAMB2, VCP, TPR, RPL27, MARS1, NTRK1, RPL17, STK16, LRSAM1, HNRNPD, SURF4, TNPO1, PSMA6, PSMC3, PSMD1, ABCD3, MYH9, COQ8A, CSNK1G3, DHX15, EPPK1, AKT2, PAK4,
UTRN, ATF2, RPL12, SRRM2, LYN, GPRC5A, TGM3, PRPF4, FRYL, CDC5L, FBXO22, SNRPD2, SMARCA4, HSPA5, PRKCH, PSMD12, PXN, TRRAP, ACOX1, JAK1, YWHAZ, KARS1, PRKD3, RPS4X, LARP4B,
RUVBL1, NEK11, FLNA, MAPT, TP53BP1, NUMA1, RPS10, DYNLL1, KRT13, CCT7, DLAT, TYK2, HSPA1B, NAT10, PRKD2, PRKCA, NIP7, PUF60, GYS2, PLEC, HACD3, PIGK, HSP90AA1, GAK, PRKACA,
SERPINB12, PKN3, GCN1, EIF3I, TUBG1, MELK, GLI3, YES1, RPLP1, PIP4K2C, RPL23A, AURKB, AIMP1, RAN, SERBP1, NAP1L1, AXIN1, DPYSL2, MVP, MARK1, IDS, KRT6A, ATP5F1A, CREB1, SACK1A,
CCT2, PDE4A, CSNK1G1, ATP5F1B, YWHAQ, CCNH, RPS6KA2, BCL2L1, EEA1, MAPK8, RPS28, RPL4, ILF2, PRKAA2, ARG1, SRP9, SF3B4, HTATSF1, CHLSN, ATP5F1C, CDC42BPA, RPSA, COPA, KRT15, CHEK1,
FER, PRKAA1, DSP, EIF3J, AIMP2, MAP4K2, HRNR, ADK, RPL10A, HSPA9, CHMP2A, HDAC1, KRT10, HNRNPL, PHB1, RPS16, HSP90B1, DCTPP1, GSK3B, PSMA7, MCL1, HNRNPH1, SPEG, PRKAG1, CDK1,
TNK2, TMED9, PTPN18, FOXM1, SYNCRIP, ARHGEF11, TAOK1, CCT6A, HIPK1, CAMK2G, NONO, KRT80, ATR, AXIN2, DSC1, EIF3E, BICD1, EPHB1, DEAF1, RPS21, IARS1, HNRNPAB, POLR1A, HNRNPA1, PSMC6,
RPS23, NUCLEOLIN, RPL10, SNRNP200, BCAP31, DLST, MET, PRDX1, INPPL1, PSMD3, CSNK2A2, FRAT1, DDX21, PRKACG, STK4, EFTUD2, SGK1, ACVR1, TUBB4B, KRT5, LIMK1, TNFRSF14, BCR, HDAC6, HNRNPDL,
DOK2, APC, PRKCZ, IGF1R, SNRPB2, RPL13, AR, CDK3, RPL22, DDOST, RPL23, LSM14A, KRT73, RPN1, HEBP1, HSPH1, RANGAP1, ALYREF, RPS6KA4, WEE1, GEMIN4, MARK3, CSNK2B, EIF2B5, STK10,
TBKBP1, RPL11, DCK, SNRPA1, CDK12, SQSTM1, HNRNPUL2, ATM, MYBBP1A, YBEY, SEC16A, PIM1, HNRNPA2B1, MTREX, PKN2, ACOX3, ACTB, NFATC2, RPS6KA3, GRWD1, HSPA8, NQO2, HNRNPM, PPP1R2, TRIM28,
SRC, RPS12, H1-1, ANXA2, MARK4, CSNK2A1, PKD2, TMED10, KRT78, MTOR, SIK2, SNRPD3, YWHAE, MITF, KRT1, LARS1, RPN2, STK3, BRD3, FLG2, GEMIN5, DDX5, ABL1, S100A9, ALDOA,
JUP, CAMK2D, FLNB, PRKAB1, SPTAN1, PABPC4, KRT9, RPS7, HSPB1, EIF3G, MSH6, AURKA, HSPA4, EBNA1BP2, NPM1, NCK2, RPL18A, ACVR1B, RPL5, TCP1, PSMD11, TBK1, ALPK3, PDIA4, CSNK1A1,
SMC2, TNK1, PRKCG, RPS3, SLK, CAMK1D, EIF2AK4, EIF2AK1, ANAPC5, RPS27, CAD, ITGB4, ATP2A2, BRD4, RPL27A, QARS, MAP3K4, CSE1L, GAPDH, KRT17, RPS20, SSB, MAPK14, HNRNPK, TEC,
GOLGA2, XRN2, PABPC1, INSR, SIK3, KPNB1, MYC, KLB, PTK2B, DYNC1LI2, TMED2, MAP3K11, EIF3C, CCNT1, DDR1, ACTN4, PKM, ZDHHC17, PRKACB, POLR1C, PRPF8, GFPT1, RPS19, EIF4G1, PDHB,
TMX1, ALDH3A2, RACK1, ABL2, RPL31, SNRPE, KIT, MAX, TESK2, HSPD1, MYL6, CDK2, MAP1B, RBMX, GNL3, HNRNPF, AAK1, MAPK6, LYZ, RRBP1, CTNNB1, ARFGEF2, HNRNPUL1, RPS15A, DNAJC13,
PRKDC, DCLK3, RIPK2, PRKCQ, MRE11, NUAK1, PSMC4, JAK2, KRT6B, KTN1, IKBKE, KRT8, EPHA7, AKT1, BMP2K, PPL, RPL7, DNAJC10, TUBA1B, HNRNPA3, TTN, MAP3K2, COPE, NEK9, TUBA4A,
TUBB3, HNRNPU, COPB1, GSN, GSKIP, RPS6KA1, KRT2, LARP1, LMNA, NOP2, DDB1, FGFR1, DARS1, MDN1, SUB1, SGK3, PRKAB2, PRPF6, RPL37A, LGALS3BP, PSMC1, SHC1, HMGB1, COPB2, DYNC1LI1,
RPS11, XPO1, CDK7, RPS18, KRT16, RANBP2, PSMC5, AP2M1, RPL19, PKN1, UBA52, RPS5, EIF3D, RPS14, RPL6, ADAM28, LIMK2, CAMKK2, RPLP0, PRMT1, SYK, FASN, CAVIN1, RPL15, CCT4,
PRKCB, ENO1, GOLGB1, XRCC6, ECPAS, MARK2, PSMA4, AP2B1, GRAMD1A, APP, CCT3, ACACA, DCD, EEF1D, RAD50, C2CD5, TUBB, SPR, ILF3, TWF1, ELAVL1, RPS6, PTK2, ASAH1, SRPK1,
GAPVD1, RPL8, S100A8, CKAP4, DDX20, IGF2BP3, RPL30, HSD17B4, PLK4, RPL7A, APOB, PSMA2, EZR, GANAB, MLLT1, FLII, FAM120A, MNAT1, PDPK1, EIF3A, MATR3, MAPK3, CDK9, RBBP7, EPHB2,
CAMK2A, DYNC1I2, EIF3F, BTK, FYN, ANKRD28, KRT4, SMC4, AP2A1, HNRNPR, VTA1, RPS25, CSK, LIMA1, PTBP1, DYRK1A, EPHB4, RPS26, NSUN2, RPL35A, SF3B2, AKT3, DSG1, MAPK9, SNRNP40,
CALR, MAPK1, KRT7, SGPL1, LRP6, EIF3H, STK33, YBX1, SRP14, DOK1, MAP2K2, ANP32A, SFPQ, PSMD4, PPP2R5A, AGRN, CSNK1D, PRPF19, RPS29, MLEC, PKMYT1, KRT19, EIF3B, NLK, HNRNPC,
BMPR1A, CAMK2B, CREM, PSMD13, RUVBL2, RPS24, NDRG1, GYS1, RPS2, KRABD3, SF3A1, ACTL6A, ZNF326, HSF1, RARS1, G3BP1, UPF1, MAP4K5, PPIA, TNIK, TMEM94, ACOT8, AKAP9, RPL14, ATAD3B,
CDK5, TAOK3, ANAPC7, EWSR1, IGF2BP1, CCNE1, EGFR, EIF3L, AHRR, RPL24, RPL18, NBR1, GTF2I, EXOSC10, AZI2, UBC, PRKCSH, TFG, TANK, SF3B3, PDHA1, PRKCD, FAM193B, RPL3, PSMD2,
CAT, COL8A1, FUS, IQGAP1, PSMB1, THOC2, HCK, ANXA1, KRT77, RPS9, CALCOCO2, DHX9, TGFBR1, PSMC2, CLK1, ARAF, STAU1, RPS3A, H4C6, BRAF, PSMB4, CLTC, PRKAG2, EEF1G, STRAP,
NFATC1, KRT18, CSNK1E, ALB, SACK1H, BCL3, ADCK1, RPS8, DST, YWHAG, CAPRIN1, TUBA1C, SPG21, RPS6KA6, EPRS1, EEF2, MAP3K3, AFF4, AHNAK, ULK3, SPICE1, DYNC1H1, PFKP, SPTBN1, SF3B1,
RPL13A, HSP90AB1, KRT14, IPO7

Gene set: GSK3A
glycogen synthase kinase 3 alpha. This gene encodes a multifunctional Ser/Thr protein kinase that is implicated in the control of several regulatory proteins including glycogen synthase, and transcription factors, such as JUN. It also plays a role in the WNT and PI3K signaling pathways, as well as regulates the production of beta-amyloid peptides associated with Alzheimer's disease. [provided by RefSeq, Oct 2011] (NCBI Entrez Gene Database, 2931)
Link: http://www.ncbi.nlm.nih.gov/gene/2931
